# regulation of translation at presynapse, modulating synaptic transmission

Organism: Homo sapiens
Source: SynGO

Annotated genes (2):
- FMR1 (fragile X messenger ribonucleoprotein 1): PMID 24709664 (cultneuron, nonneuron, confocal, optical, rnai, overexpression)
- EIF4EBP1 (eukaryotic translation initiation factor 4E binding protein 1): PMID 27525480 (intacttissue, generic, knockout)

GO term: GO:0099577
